Set: mta1
Organism: Homo sapiens
Source: Harmonizome dataset GeneRIF Biological Term Annotations
Set type: biological term
Association: gene-biological term associations from literature-supported statements describing functions of genes
Measurement: association by literature curation
metastasis associated 1. This gene encodes a protein that was identified in a screen for genes expressed in metastatic cells, specifically, mammary adenocarcinoma cell lines. Expression of this gene has been correlated with the metastatic potential of at least two types of carcinomas although it is also expressed in many normal tissues. The role it plays in metastasis is unclear. It was initially thought to be the 70kD component of a nucleosome remodeling deacetylase complex, NuRD, but it is more likely that this component is a different but very similar protein. These two proteins are so closely related, though, that they share the same types of domains. These domains include two DNA binding domains, a dimerization domain, and a domain commonly found in proteins that methylate DNA. The profile and activity of this gene product suggest that it is involved in regulating transcription and that this may be accomplished by chromatin remodeling. Two transcript variants encoding different isoforms have been found for this gene. [provided by RefSeq, Feb 2011] (NCBI Entrez Gene Database, 9112)

Genes (36):
- MNAT1 (MNAT1 component of CDK activating kinase)
- MTA2 (metastasis associated 1 family member 2)
- ERBB2 (erb-b2 receptor tyrosine kinase 2)
- HSF1 (heat shock transcription factor 1)
- BRCA1 (BRCA1 DNA repair associated)
- MET (MET proto-oncogene, receptor tyrosine kinase)
- RECK (reversion inducing cysteine rich protein with kazal motifs)
- VEGFA (vascular endothelial growth factor A)
- MTA1 (metastasis associated 1)
- CDKN1A (cyclin dependent kinase inhibitor 1A)
- MIR661 (microRNA 661)
- HIF1A (hypoxia inducible factor 1 subunit alpha)
- VEGFC (vascular endothelial growth factor C)
- PCNA (proliferating cell nuclear antigen)
- CDKN2A (cyclin dependent kinase inhibitor 2A)
- EIF5A2 (eukaryotic translation initiation factor 5A2)
- HIC1 (HIC ZBTB transcriptional repressor 1)
- AKT1 (AKT serine/threonine kinase 1)
- SIX3 (SIX homeobox 3)
- HDAC2 (histone deacetylase 2)
- MIR125B1 (microRNA 125b-1)
- MYC (MYC proto-oncogene, bHLH transcription factor)
- TP53 (tumor protein p53)
- RNF144A (ring finger protein 144A)
- ELAVL1 (ELAV like RNA binding protein 1)
- H4C16 (H4 histone 16)
- HDAC1 (histone deacetylase 1)
- SMAD7 (SMAD family member 7)
- MMP9 (matrix metallopeptidase 9)
- RBBP4 (RB binding protein 4, chromatin remodeling factor)
- MIR125B2 (microRNA 125b-2)
- COP1 (COP1 E3 ubiquitin ligase)
- NOS2 (nitric oxide synthase 2)
- CDH1 (cadherin 1)
- NR4A1 (nuclear receptor subfamily 4 group A member 1)
- TGFB1 (transforming growth factor beta 1)
